# hyaluronan biosynthetic process

Organism: Homo sapiens
Source: miEAA, miRPathDB GO Biological process mature

microRNAs (6):
hsa-miR-199a-5p, hsa-miR-29b-3p, hsa-miR-21-5p, hsa-miR-146a-5p, hsa-miR-574-3p, hsa-miR-106a-5p
